Organism: Canis lupus familiaris
Source: Gene Ontology annotations
Aspect: biological process
Evidence codes: IBA biological aspect of ancestor; IEA electronic annotation

Genes annotated directly (2):
- CHRNA4 (cholinergic receptor nicotinic alpha 4 subunit): involved in, IBA; IEA
- CHRNA5 (cholinergic receptor nicotinic alpha 5 subunit): involved in, IBA; IEA

Genes annotated directly: involved in, IEA (4):
- BCL2 (BCL2 apoptosis regulator)
- CHRNB2 (cholinergic receptor nicotinic beta 2 subunit)
- HMOX1 (heme oxygenase 1)
- MAPK1 (mitogen-activated protein kinase 1)

Genes annotated directly: involved in, IBA (5):
CHRNA1, CHRNA2, CHRNA3, CHRNA6, CHRNB3

Further genes annotated to more specific terms (4):
B2M CHRNB1 RELA TNF

GO term: response to nicotine
Any process that results in a change in state or activity of a cell or an organism (in terms of movement, secretion, enzyme production, gene expression, etc.) as a result of a nicotine stimulus.
Identifier: GO:0035094
Parent terms: is a response to chemical
Child terms with annotated genes: behavioral response to nicotine (4); cellular response to nicotine (3)
